Organism: Homo sapiens
Source: Harmonizome dataset Pathway Commons Protein-Protein Interactions
Set type: interacting protein
Association: protein-protein associations from low-throughput or high-throughput protein-protein interaction data
Measurement: association by data aggregation

Genes (590):
AARS1, ABCE1, ACAT1, ACO2, ACP1, ACSM3, ACTC1, ACTN4, ADAMTSL4, ADSL, AFDN, AGFG1, AHCYL1, AK2, AKR7A2, ALDOA, ALYREF, ANKHD1, ANKRD17, ANP32B, ANXA1, ANXA2, AP2A1, AP2B1, AP2M1,
AP2S1, APOE, APRT, ARAP1, ARCN1, ARF1, ARF5, ARL2, ARPC3, ARPC4, ASNS, ATAD3A, ATF2, ATIC, ATP5F1A, ATP5F1B, ATP5F1C, ATP5ME, ATP5PO, ATP6V1C1, ATP6V1E1, ATXN2L, BOLA2, BUB3, BYSL,
CACYBP, CAD, CAPN1, CAPNS1, CAPZA1, CAPZB, CBL, CBX3, CCT3, CCT4, CCT5, CCT6A, CCT7, CCT8, CD2AP, CDK1, CFL1, CHCHD3, CHD4, CHMP2A, CHMP4B, CIRBP, CLIC1, CLTA, CLTC,
CNBP, CNOT1, COASY, COPA, CORO1C, CPSF7, CRKL, CSE1L, CSNK1A1, CSNK1A1L, CSNK2A1, CSNK2A2, CSNK2B, CTSD, CTSH, CYCS, DARS1, DAZAP1, DCK, DDOST, DDX1, DDX17, DDX18, DDX21, DDX39B,
DDX3X, DDX42, DDX5, DDX6, DECR1, DHX15, DIAPH1, DIMT1, DNAJC7, DNM2, DRG1, DYNC1H1, E2F1, E2F4, EBNA1BP2, EDC4, EEF1B2, EEF1D, EEF1E1, EEF2, EFTUD2, EIF2S1, EIF3A, EIF3B, EIF3D,
EIF3E, EIF3I, EIF3K, EIF3L, EIF4A1, EIF4E, EIF4G1, EIF4G2, EIF4H, EIF5A, EIF6, ELAVL1, EMD, ENO1, EPN1, EPRS1, EPS15, ESD, ESYT1, ETF1, FARSB, FASN, FBL, FERMT3, FKBP4,
FLNA, FLNB, FLOT1, FSCN1, FUBP1, FUBP3, FUS, G3BP1, GALK1, GAPDH, GART, GCN1, GLRX3, GMPS, GNB1, GNB1L, GOT1, GRB2, GSTK1, GSTP1, GTF2B, GTPBP4, H1-10, H1-4, H1-5,
H2BC11, H2BC13, H3-4, H4C6, HADHA, HBA2, HBE1, HBG1, HBG2, HBZ, HEATR1, HIP1R, HK2, HMGB1, HMGB2, HNF4A, HNRNPA0, HNRNPA1, HNRNPA2B1, HNRNPA3, HNRNPAB, HNRNPC, HNRNPD, HNRNPDL, HNRNPF,
HNRNPH1, HNRNPH3, HNRNPK, HNRNPL, HNRNPM, HNRNPR, HNRNPU, HP1BP3, HSD17B10, HSP90AA1, HSP90AB1, HSPA1B, HSPA5, HSPA8, HSPA9, HSPB1, HSPD1, HSPE1, IARS1, IGBP1, IGF2BP1, IGF2BP2, IGF2R, IGHG1, ILF2,
ILF3, IMMT, INPPL1, IPO5, IPO7, IQGAP1, IST1, ITGA4, ITGA5, ITGB1, JUN, KHSRP, KIF2C, KPNA2, KPNB1, KRT1, KRT10, KRT16, KRT18, KRT19, KRT2, KRT6A, KRT8, KRT9, LARP1,
LARS1, LDHA, LDHB, LGALS1, LMNA, LONP1, LRPPRC, LRRC59, LSM3, LYPLA1, LYPLA2, MACF1, MACROD1, MACROH2A1, MAPK1, MAPK14, MAPRE1, MARS1, MATR3, MBNL1, MCM2, MCM3, MCM4, MCM5, MCM6,
MCM7, MDH2, MDN1, MEMO1, MIF, MRPL19, MRPL43, MRPS23, MRTO4, MSI2, MSN, MTHFD1, MYBBP1A, MYC, MYH10, MYH9, MYL12B, MYL4, MYL6, NAA15, NAA38, NACA, NAPA, NAT10, NDUFA2,
NDUFS1, NDUFS3, NEDD8, NOP56, NPM1, NQO1, NSUN2, NTPCR, NUCLEOLIN, NUDC, NUDT21, NUP188, NUP205, NUP210, NUP214, NUP93, PABPC1, PABPC4, PAFAH1B3, PAICS, PARP1, PCBP1, PCBP2, PCM1, PCMT1,
PDCD10, PDCD6, PDCD6IP, PDHA1, PFDN2, PFKL, PFKP, PFN1, PGAM1, PHB1, PHB2, PHGDH, PI4KA, PIK3R2, PIN1, PKM, PLEC, PLS3, PMVK, PNP, POLR2A, PPA1, PPIA, PPIH, PPIL1,
PPP1CA, PPP1CB, PPP1CC, PPP2CA, PPP2R1A, PPT1, PRDX1, PRDX2, PRDX3, PRDX6, PRKDC, PRMT1, PRMT5, PRPF3, PRPF8, PRRC2C, PSMA1, PSMA3, PSMA4, PSMA5, PSMA6, PSMA7, PSMB1, PSMB2, PSMB6,
PSMC5, PSMC6, PSMD11, PSMD13, PSMD2, PSMD3, PSME3, PTBP1, PTGES3, PTPN11, PTPN23, PUM1, PYCR1, PYCR2, QARS, QKI, RAB10, RAB5C, RAC1, RAC2, RACK1, RALY, RAN, RAP1B, RAP2B,
RARS1, RAVER1, RB1, RBL2, RBM14, RBM3, RBM4, RBMX, RCC1, RCC2, RFC4, RPA1, RPL10, RPL10A, RPL11, RPL12, RPL13, RPL13A, RPL14, RPL17, RPL18, RPL21, RPL22, RPL23, RPL24,
RPL27A, RPL28, RPL3, RPL30, RPL32, RPL35, RPL36, RPL38, RPL4, RPL5, RPL7A, RPL8, RPLP0, RPN1, RPS10, RPS11, RPS13, RPS14, RPS15A, RPS16, RPS18, RPS19, RPS2, RPS20, RPS21,
RPS23, RPS24, RPS25, RPS26, RPS27, RPS28, RPS3, RPS3A, RPS4X, RPS5, RPS6, RPS7, RPS8, RPS9, RPSA, RSL1D1, RUVBL2, S100A7, S100A8, SARS1, SBDS, SCRIB, SDCBP, SDHA, SDHB,
SEC24C, SEC31A, SEC61B, SEPTIN11, SEPTIN7, SF1, SF3B3, SH3GL2, SLC25A5, SLC2A1, SMARCA4, SMARCA5, SMCHD1, SNAP29, SNRNP200, SNRNP70, SNRPA1, SNRPD1, SNRPD2, SNRPD3, SNRPF, SNU13, SNX3, SPTBN1, SRI,
SRM, SRP9, SRSF1, SRSF6, SSRP1, STAT5B, STIP1, STMN1, STOM, STON2, STRAP, SUMO2, SYK, SYNCRIP, TAF1, TAGLN2, TALDO1, TARDBP, TARS1, TCERG1, TCP1, TFAM, TFRC, THOC2, TIA1,
TIAL1, TLN1, TNIK, TNPO1, TOMM34, TOP1, TPR, TRAPPC3, TRIM28, TTC9C, TTLL12, TUBB, TUBB4B, TUFM, TXN, TXNDC17, UBAP2L, UBC, UBE2A, UBE2B, UBE2C, UBE2K, UBE2M, UBE2N, UBE2NL,
UBL5, UBQLN4, UBR4, UBXN7, UCK2, UFC1, UNK, UPF1, UPF2, VAMP8, VAPA, VARS1, VASP, VCAM1, VCL, VCP, VDAC1, VDAC2, VIM, VPS35, VPS4B, VTA1, WDR1, WDR45B, XPO1,
XPO5, XRCC5, XRCC6, YBX1, YTHDF2, YWHAB, YWHAE, YWHAG, YWHAZ, ZBTB17, ZFYVE19, ZFYVE21, ZNRD2, ZRANB2, ZYX

Gene list: TYMS
thymidylate synthetase. Thymidylate synthase catalyzes the methylation of deoxyuridylate to deoxythymidylate using 5,10-methylenetetrahydrofolate (methylene-THF) as a cofactor. This function maintains the dTMP (thymidine-5-prime monophosphate) pool critical for DNA replication and repair. The enzyme has been of interest as a target for cancer chemotherapeutic agents. It is considered to be the primary site of action for 5-fluorouracil, 5-fluoro-2-prime-deoxyuridine, and some folate analogs. Expression of this gene and that of a naturally occuring antisense transcript rTSalpha (GeneID:55556) vary inversely when cell-growth progresses from late-log to plateau phase. [provided by RefSeq, Jul 2008] (NCBI Entrez Gene Database, 7298)
Link: http://www.ncbi.nlm.nih.gov/gene/7298
